Mier3
Mus musculus, miEAA, miRTarBase mature

microRNAs (3):
mmu-miR-155-5p, mmu-miR-30e-5p, mmu-miR-425-5p
